GO term: carbohydrate transmembrane transporter activity
Species: Bos taurus
Database: Gene Ontology annotations
Description: Enables the transfer of carbohydrate from one side of a membrane to the other.
Identifier: GO:0015144
Parent terms: is a transmembrane transporter activity
Child terms with annotated genes: carbohydrate:monoatomic cation symporter activity (9); oligosaccharide transmembrane transporter activity (2); glycerol transmembrane transporter activity (6); sugar transmembrane transporter activity (20)
Aspect: molecular function
Evidence codes: IEA electronic annotation

Genes annotated directly (1):
- TMEM144 (transmembrane protein 144): enables, IEA

Further genes annotated to more specific terms (28):
- A0AAF6YHR7
- AQP1 (aquaporin 1)
- AQP2 (aquaporin 2)
- AQP3 (aquaporin 3)
- AQP7 (aquaporin 7)
- AQP9 (aquaporin 9)
- FDFT1 (farnesyl-diphosphate farnesyltransferase 1)
- LOC538810 (solute carrier family 2, facilitated glucose transporter member 3-like)
- SLC23A2 (solute carrier family 23 member 2)
- SLC2A1 (solute carrier family 2 member 1)
- SLC2A10 (solute carrier family 2 member 10)
- SLC2A11 (solute carrier family 2 member 11)
- SLC2A12 (solute carrier family 2 member 12)
- SLC2A2 (solute carrier family 2 member 2)
- SLC2A3 (solute carrier family 2 member 3)
- SLC2A4 (solute carrier family 2 member 4)
- SLC2A5 (solute carrier family 2 (facilitated glucose/fructose transporter), member 5)
- SLC2A8 (solute carrier family 2 member 8)
- SLC2A9 (solute carrier family 2 member 9)
- SLC45A1 (solute carrier family 45 member 1)
- SLC45A3 (solute carrier family 45 member 3)
- SLC45A4 (solute carrier family 45 member 4)
- SLC50A1 (solute carrier family 50 member 1)
- SLC5A1 (solute carrier family 5 member 1)
- SLC5A10 (solute carrier family 5 member 10)
- SLC5A11 (solute carrier family 5 member 11)
- SLC5A3 (solute carrier family 5 member 3)
- SLC5A9 (solute carrier family 5 member 9)
